Transcription factor: TCF15 (transcription factor 15)
Species: Homo sapiens
Database: ChEA3 tissue library, osteoblast
Content: genes co-expressed with the factor in samples of this tissue

Co-expressed genes (300):
PAGE2, MYL1, ACTC1, CHRND, AC006548.26, AC073464.11, AP000362.1, CASP1P1, CH17-60O17.1, CH17-60O17.4, CTD-2272G21.1, CTD-2526L21.2, CTD-2587H24.4, CTD-2651B20.2, CYP4F32P, DUX4L10, DUX4L11, DUX4L14, DUX4L15, ENSAP3, FAM8A3P, FGFR1OP2P1, GKN3P, HBZ, HMGB1P29,
IGHV3-79, IGLV3-29, IGLV7-46, KRTAP8-2P, MAGEB2, MGAT2P1, MRPL50P1, MTCO2P4, MYCLP2, NCOR1P3, OR8S21P, PPP1R2P5, RP11-1149M3.2, RP11-130N24.2, RP11-16F15.4, RP11-179A10.3, RP11-197B12.1, RP11-294C11.11, RP11-300I6.5, RP11-366M4.14, RP11-408E5.4, RP11-432M8.19, RP11-544M22.3, RP11-636N17.1, RP11-983G14.2,
RP4-607J2.1, RPP40P2, SSR1P2, TRBV12-2, TRIM43CP, UGT1A5, USP17L12, USP17L21, VDAC1P12, VN1R91P, LA16C-349E11.1, PPP1R26P3, RP1-66C13.4, TRIM51BP, UNCX, GAGE12C, GAGE12D, IGHV3-42, RP11-294C11.3, RPL7P3, SHD, MYOD1, VGLL2, IRS4, MEPE,
GATA5, RP6-24A23.6, MYF5, TAC3, SMYD1, OR10R3P, PAX7, ELAVL2, F13A1, GPR179, RP1-302G2.5, WT1, RP11-320N7.1, RAPSN, TNNI1, ASB5, AC006022.4, AF238380.8, FAM166AP1, FGF4, FIGLA, IL6RP1, MS4A13, OR7E83P, RP11-230C9.1,
RP5-1100H13.3, RP5-831C21.1, SPIC, TRIM49D1, YY1P1, C6orf15, MSTN, MYH7, KCNH2, MYMK, NCAPGP2, FNDC5, XAGE1A, LBX1, BECN2, UTF1, MYL2, POU4F1, WNT3A, L1CAM, CDH15, SOX8, ALPK3, NPY5R, AVPR2,
NKX2-1, NGFR, GABRA3, BPIFA1, SFRP5, CIR1P2, MYOG, EPHA7, ACTA1, MYBPC1, HOXB8, ADGRA1, TNNT2, DUSP9, NOP56P2, HOXB6, CHRNA1, KLHL41, MAGEB6, KCNQ2, OR2W3, CDX2, LHX6, PRAME, BEND4,
SGCA, HOXB5, MYL11, CAMKV, MNX1, MYO18B, UTS2R, GZMB, SBK2, CAV3, PRRT4, NRAP, HS3ST5, MMP9, NES, NNAT, NKX2-4, CKM, CT45A10, RP11-775A1.2, DUSP13B, TNNC1, RP11-723C11.2, KLK8, FOXD3,
ARPP21, SOX21, SAGE1, HOXB9, FLT4, PRR35, CBFA2T3, FITM1, SP9, HOXB3, MAPK15, DUX4L13, GH2, IGHVII-65-1, MB, XIRP2, HMX1, IGFBPL1, TNFRSF13C, MYBPH, OLIG2, AMH, GALNT13, MYO3A, KLHL40,
MAGEA2, GATA4, MAGEA1, JPH1, CHRNG, PAGE5, SFTA3, MEGF10, MYF6, VASH2, ELMOD1, HOOK1, ACTB, CHRNA4, PITX3, FXYD6, MUSK, GATM, TRIM58, ARHGAP4, MGAT5B, TMEM229A, AC079987.2, RP13-26D14.2, TRGV2,
FAM163B, RBFOX1, BMP7, NKX3-2, MAGEA4, TP73, FGFR4, EN2, RASGRF1, PRF1, RP11-551L14.8, LRRC17, MPO, TNNT3, GPC2, HAND1, RP1-85D24.1, GABRQ, LAD1, ILF3, MATK, DOK7, PRDM13, MYCL, COX6A2,
DLL1, LTK, NKX1-2, CHRNB1, LHX1, COBL, GBX1, FOLR1, RP11-415I12.2, NKAIN4, LIN28B, QRFPR, TBX20, SMPX, IGKV1OR-2, LYPD6, KCNJ4, CA2, FRMPD1, MEIOB, OR2T8, BHLHE23, CARD18, GRPEL2P3, IGHV7-81,
IGLC3, NUP210P1, OR2AT2P, OR7E163P, RP11-169D4.4, RP11-273P3.1, RP11-63E5.1, RPL23AP28, CRPP1, RP11-641A6.8, SCGB1C1, TRDV2, BSN, TRIM55, VSIG2, HBB, NUCKS1, NWD2, OR4F4, HOXB4, WNK2, CYP4F22, XIRP1, SLF2, NCAM1
